# mitotic spindle microtubule

Organism: Rattus norvegicus
Source: Gene Ontology annotations
Aspect: cellular component
Evidence codes: IBA biological aspect of ancestor; IEA electronic annotation; ISO sequence orthology; ISS sequence or structural similarity

Any microtubule that is part of a mitotic spindle; anchored at one spindle pole.

Genes annotated directly (6):
- Haus8 (HAUS augmin-like complex, subunit 8): located in, ISS; ISO
- Tubg1 (tubulin, gamma 1): located in, ISS; IEA; ISO
- Haus6 (HAUS augmin like complex subunit 6): is active in, IBA | located in, IEA; ISO
- Hnrnpu (heterogeneous nuclear ribonucleoprotein U): located in, ISS; ISO
- Haus1 (HAUS augmin-like complex, subunit 1): located in, ISS; IEA; ISO
- Cep295 (centrosomal protein 295): located in, ISS; ISO

Genes annotated directly: located in, IEA; ISO (5):
- Haus4 (HAUS augmin-like complex, subunit 4)
- Ska1 (spindle and kinetochore associated complex subunit 1)
- Haus5 (HAUS augmin-like complex, subunit 5)
- Haus7 (HAUS augmin-like complex, subunit 7)
- Eml3 (EMAP like 3)

Genes annotated directly: located in, ISO (6):
Cltc, Haus2, Haus3, Map1s, Mapre1, Poln

Identifier: GO:1990498
Parent terms: is a spindle microtubule; part of mitotic spindle
